cardiac fibrosis
Mus musculus, Mouse Genome Informatics, Mammalian Phenotype annotations of single-gene genotypes

formation of fibrous tissue within the heart often resulting from inflammation or injury

Identifier: MP:0003141
Parent terms: is a abnormal heart morphology
Child terms with annotated genes: cardiac interstitial fibrosis (52)

Genes whose perturbation gives this phenotype (117):
- Sod2 (superoxide dismutase 2, mitochondrial): Sod2<tm1Cje>/Sod2<tm1Cje> PMID:7493016; Sod2<tm1(tetO-Sod2)Evbo>/Sod2<+> PMID:19293248
- Des (desmin): Des<tm1Cba>/Des<tm1Cba> PMID:8626040; Des<tm1Ltho>/Des<tm1Ltho> PMID:9281443; Des<tm1Cap>/Des<tm1Cap> PMID:14715896; 3 more
- Vav3 (vav guanine nucleotide exchange factor 3): Vav3<tm1Xrb>/Vav3<tm1Xrb> PMID:16767097
- Lamp2 (lysosomal-associated membrane protein 2): Lamp2<tm1.2Ces>/Y PMID:34459252
- Tlr7 (toll-like receptor 7): Tlr7<em2Anu>/Tlr7<em2Anu> PMID:35477763; Tlr7<em2Anu>/Y PMID:35477763
- Nol3 (nucleolar protein 3 (apoptosis repressor with CARD domain)): Nol3<tm1Rvh>/Nol3<tm1Rvh> PMID:16505176
- Med30 (mediator complex subunit 30): Med30<m1Btlr>/Med30<m1Btlr>
- Apex1 (apurinic/apyrimidinic endonuclease 1): Apex1<tm1Ecf>/Apex1<+> PMID:11454706
- Agtr1a (angiotensin II receptor, type 1a): Agtr1a<tm1Ecl>/Agtr1a<tm1Ecl> PMID:17607364
- Mir22 (microRNA 22): Mir22<tm1.1Arod>/Mir22<tm1.1Arod>
- Dusp14 (dual specificity phosphatase 14): Dusp14<em1Lyg>/Dusp14<em1Lyg> PMID:26891723
- Ppp1r13l (protein phosphatase 1, regulatory subunit 13 like): Ppp1r13l<tm1.1Xlu>/Ppp1r13l<tm1.1Xlu> PMID:25691752
- Atpaf1 (ATP synthase mitochondrial F1 complex assembly factor 1): Atpaf1<em1Cya>/Atpaf1<em1Cya> PMID:34375736
- Cav3 (caveolin 3): Cav3<tm1Mls>/Cav3<tm1Mls> PMID:12138167
- Lemd2 (LEM domain containing 2): Lemd2<em1Eno>/Lemd2<em1Eno> PMID:36377660
- Xirp1 (xin actin-binding repeat containing 1): Xirp1<tm1Dofr>/Xirp1<tm1Dofr> PMID:19843512
- Dsc2 (desmocollin 2): Dsc2<tm1.2Leu>/Dsc2<tm1.2Leu>
- Ackr3 (atypical chemokine receptor 3): Ackr3<tm1Jgo>/Ackr3<+> PMID:18442043; Ackr3<tm1Jgo>/Ackr3<tm1Jgo> PMID:18442043
- 3425401B19Rik (RIKEN cDNA 3425401B19 gene): 3425401B19Rik<em1Liyu>/3425401B19Rik<em1Liyu> PMID:38950288
- Mlip (muscular LMNA-interacting protein): Mlip<tm1.1(cre)Dzw>/Mlip<tm1.1(cre)Dzw> PMID:26436652
- Atp2a2 (ATPase, Ca++ transporting, cardiac muscle, slow twitch 2): Atp2a2<tm1Ges>/Atp2a2<+> PMID:11389134; Atp2a2<tm1Fwuy>/Atp2a2<tm1Fwuy> PMID:11679415
- Pdcd1 (programmed cell death 1): Pdcd1<tm1Hon>/Pdcd1<tm1Hon> PMID:11209085
- Cap2 (cyclase associated actin cytoskeleton regulatory protein 2): Cap2<tm1e(EUCOMM)Wtsi>/Cap2<tm1e(EUCOMM)Wtsi> PMID:22945801
- Hadhb (hydroxyacyl-CoA dehydrogenase trifunctional multienzyme complex subunit beta): Hadhb<m1Ytc>/Hadhb<m1Ytc> PMID:17116638
- Gja1 (gap junction protein, alpha 1): Gja1<M1Jrt>/Gja1<+> PMID:16155213
- Kras (Kras proto-oncogene, GTPase): Kras<tm1(Hras)Rdl>/Kras<tm1(Hras)Rdl> PMID:15864294
- Synm (synemin, intermediate filament protein): Synm<tm1.1(KOMP)Vlcg>/Synm<tm1.1(KOMP)Vlcg> PMID:29247678
- Ldb3 (LIM domain binding 3): Ldb3<tm2Chen>/Ldb3<tm2Chen> PMID:12499364; Ldb3<tm3Chen>/Ldb3<tm3Chen> PMID:12499364; Ldb3<tm6.2Chen>/Ldb3<tm6.2Chen> PMID:21303826
- Scn5a (sodium channel, voltage-gated, type V, alpha): Scn5a<tm1Agrc>/Scn5a<+> PMID:15809371; Scn5a<tm1.1Iba>/Scn5a<+> PMID:30144447
- Ptgs2 (prostaglandin-endoperoxide synthase 2): Ptgs2<tm1Jed>/Ptgs2<tm1Jed> PMID:7477380
- Cav1 (caveolin 1, caveolae protein): Cav1<tm1Mls>/Cav1<tm1Mls> PMID:14690422
- Cryab (crystallin, alpha B): Cryab<em1Mtc>/Cryab<em1Mtc> PMID:37435054
- Entpd1 (ectonucleoside triphosphate diphosphohydrolase 1): Entpd1<tm1Rdr>/Entpd1<tm1Rdr> PMID:10470077
- Sgcb (sarcoglycan, beta (dystrophin-associated glycoprotein)): Sgcb<tm1Kcam>/Sgcb<tm1Kcam> PMID:10678176; Sgcb<tm1Oza>/Sgcb<tm1Oza> PMID:10441321
- Cnot3 (CCR4-NOT transcription complex, subunit 3): Cnot3<tm1Pngr>/Cnot3<+> PMID:20371351
- F7 (coagulation factor VII): F7<tm1(tTA,tetO-F7)Edr>/F7<tm1(tTA,tetO-F7)Edr> PMID:16268461
- Tnf (tumor necrosis factor): Tnf<tm2Gkl>/Tnf<+> PMID:29618659; Tnf<Bpsm1>/Tnf<+> PMID:26195802
- Gys1 (glycogen synthase 1, muscle): Gys1<Gt(OST33395)Lex>/Gys1<Gt(OST33395)Lex> PMID:15282316
- Dmd (dystrophin, muscular dystrophy): Dmd<mdx-2Cv>/Y PMID:2919177; Dmd<mdx-3Cv>/Y PMID:2919177
- Rit1 (Ras-like without CAAX 1): Rit1<tm1.1Tumg>/Rit1<+> PMID:30898653
- Camk2n1 (calcium/calmodulin-dependent protein kinase II inhibitor 1): Camk2n1<em1Lyg>/Camk2n1<em1Lyg> PMID:33746041
- Gt(ROSA)26Sor (gene trap ROSA 26, Philippe Soriano): Gt(ROSA)26Sor<tm1(H1/tetO-RNAi:Fxn)Dhg>/Gt(ROSA)26Sor<+> PMID:29257745
- Ahr (aryl-hydrocarbon receptor): Ahr<tm1Gonz>/Ahr<tm1Gonz> PMID:9396142
- Ank2 (ankyrin 2, brain): Ank2<em1Melr>/Ank2<em1Melr> PMID:37182735
- Dsg2 (desmoglein 2): Dsg2<tm1d(EUCOMM)Wtsi>/Dsg2<tm1d(EUCOMM)Wtsi> PMID:27170944; Dsg2<em1Spin>/Dsg2<em1Spin> PMID:36268721; Dsg2<em1Spin>/Dsg2<+> PMID:36268721
- Rbpj (recombination signal binding protein for immunoglobulin kappa J region): Rbpj<tm1Kyo>/Rbpj<+> PMID:21493891
- Cyp11b2 (cytochrome P450, family 11, subfamily b, polypeptide 2): Cyp11b2<tm2Hsk>/Cyp11b2<tm2Hsk> PMID:18039983
- Sirt7 (sirtuin 7): Sirt7<tm1Evbo>/Sirt7<tm1Evbo> PMID:18239138
- Hbegf (heparin-binding EGF-like growth factor): Hbegf<tm2Mek>/Hbegf<tm2Mek> PMID:14597776
- Sgcg (sarcoglycan, gamma (dystrophin-associated glycoprotein)): Sgcg<tm1Oza>/Sgcg<tm1Oza> PMID:12609501
- Acadl (acyl-Coenzyme A dehydrogenase, long-chain): Acadl<tm1Uab>/Acadl<tm1Uab> PMID:9861014
- Egfr (epidermal growth factor receptor): Egfr<wa2>/Egfr<wa2> PMID:25997932
- Fbxw5 (F-box and WD-40 domain protein 5): Fbxw5<em1Syli>/Fbxw5<em1Syli> PMID:32971071
- Ptpn11 (protein tyrosine phosphatase, non-receptor type 11): Ptpn11<tm4.2Bgn>/Ptpn11<+> PMID:21339643; Ptpn11<tm4.2Bgn>/Ptpn11<+> PMID:32584792
- Ryr2 (ryanodine receptor 2, cardiac): Ryr2<tm1.1Msnr>/Ryr2<tm1.1Msnr> PMID:17431507
- Timp3 (tissue inhibitor of metalloproteinase 3): Timp3<tm1Rkho>/Timp3<tm1Rkho> PMID:16037568
- Egr1 (early growth response 1): Egr1<tm1Jmi>/Egr1<tm1Jmi> PMID:10710348
- Raf1 (Raf1 proto-oncogene, serine/threonine kinase): Raf1<tm1.1Bgn>/Raf1<+> PMID:21339642
- Sgca (sarcoglycan, alpha (dystrophin-associated glycoprotein)): Sgca<tm1Kcam>/Sgca<tm1Kcam> PMID:21890494
- Aars1 (alanyl-tRNA synthetase 1): Aars1<sti>/Aars1<tm1Slac> PMID:25422440; Aars1<sti>/Aars1<tm1.1Slac> PMID:25422440
- Pdgfrb (platelet derived growth factor receptor, beta polypeptide): Pdgfrb<tm1Sor>/Pdgfrb<tm8Sor> PMID:14624252; Pdgfrb<tm1Sor>/Pdgfrb<tm9Sor> PMID:14624252
- Rangrf (RAN guanine nucleotide release factor): Rangrf<tm1.1Tke>/Rangrf<tm1.1Tke> PMID:35533905
- Txndc5 (thioredoxin domain containing 5): Txndc5<em1Ntuh>/Txndc5<em1Ntuh> PMID:29535165
- Mmp9 (matrix metallopeptidase 9): Mmp9<tm1Tvu>/Mmp9<tm1Tvu> PMID:18332263
- Pnpla2 (patatin-like phospholipase domain containing 2): Pnpla2<tm1Rze>/Pnpla2<tm1Rze> PMID:16675698
- Inpp5f (inositol polyphosphate-5-phosphatase F): Inpp5f<Gt(XL571)Byg>/Inpp5f<Gt(XL571)Byg> PMID:19875726
- Sgcd (sarcoglycan, delta (dystrophin-associated glycoprotein)): Sgcd<tm1Kcam>/Sgcd<tm1Kcam> PMID:10481911; Sgcd<tm1Mcn>/Sgcd<tm1Mcn> PMID:23695275
- Lrrc25 (leucine rich repeat containing 25): Lrrc25<em1Cya>/Lrrc25<em1Cya> PMID:30340835
- Ppara (peroxisome proliferator activated receptor alpha): Ppara<tm1Gonz>/Ppara<tm1Gonz> PMID:10801788
- Klf5 (Kruppel-like transcription factor 5): Klf5<tm1Rng>/Klf5<+> PMID:20038803
- Mir503hg (Mir503, Mir351, and Mir322 host gene): Mir503hg<em1Jina>/Mir503hg<em1Jina> PMID:36929003
- Mir214 (microRNA 214): Mir214<tm1.1Eno>/Mir214<tm1.1Eno> PMID:22426211
- Vav2 (vav guanine nucleotide exchange factor 2): Vav2<tm1Tnr>/Vav2<tm1Tnr> PMID:17202406
- Ndufs6 (NADH:ubiquinone oxidoreductase core subunit S6): Ndufs6<Gt(AR0138)Wtsi>/Ndufs6<Gt(AR0138)Wtsi> PMID:22474353
- Tcap (titin-cap): Tcap<tm1Rnk>/Tcap<tm1Rnk> PMID:21799151
- Platr4 (pluripotency associated transcript 4): Platr4<em#Dlsp>/Platr4<em#Dlsp> PMID:36347239
- Serpine1 (serine (or cysteine) peptidase inhibitor, clade E, member 1): Serpine1<tm1Mlg>/Serpine1<tm1Mlg> PMID:15297377
- Agtr2 (angiotensin II receptor, type 2): Agtr2<tm1Tin>/Y PMID:10930448
- Mtg1 (mitochondrial ribosome-associated GTPase 1): Mtg1<em1Ywxu>/Mtg1<em1Ywxu> PMID:30707992
- F10 (coagulation factor X): F10<tm2Ccmt>/F10<tm2Ccmt> PMID:18036190
- Myh6 (myosin, heavy polypeptide 6, cardiac muscle, alpha): Myh6<tm1Jse>/Myh6<+> PMID:15001446; Myh6<tm1Rbns>/Myh6<+> PMID:8878443; Myh6<tm2Jse>/Myh6<+> PMID:15001446; 3 more
- Chd2 (chromodomain helicase DNA binding protein 2): Chd2<Gt(RRBO46)Byg>/Chd2<+> PMID:16810678
- Hopx (HOP homeobox): Hopx<tm1Eno>/Hopx<tm1Eno> PMID:12297046
- Nexn (nexilin): Nexn<tm1.1Zhh>/Nexn<tm1.1Zhh> PMID:26659360
- Nppb (natriuretic peptide type B): Nppb<tm1Yog>/Nppb<tm1Yog> PMID:10737768
- Fbn1 (fibrillin 1): Fbn1<Tsk>/Fbn1<+> PMID:1451140
- Csrp3 (cysteine and glycine-rich protein 3): Csrp3<tm1.1Rkn>/Csrp3<tm1.1Rkn> PMID:20044516
- Trex1 (three prime repair exonuclease 1): Trex1<tm1Tld>/Trex1<tm1Tld> PMID:22284419
- Myl2 (myosin, light polypeptide 2, regulatory, cardiac, slow): Myl2<tm2.1Chen>/Myl2<tm2.1Chen> PMID:22426213
- Obscn (obscurin, cytoskeletal calmodulin and titin-interacting RhoGEF): Obscn<tm1.1Geno>/Obscn<tm1.1Geno> PMID:28630914
- Dsp (desmoplakin): Dsp<rul>/Dsp<rul> PMID:25659760
- Nckap1l (NCK associated protein 1 like): Nckap1l<m1Iri>/Nckap1l<m1Iri> PMID:19015308
- Fxn (frataxin): Fxn<tm1Mkn>/Fxn<tm1Pand> PMID:11852098
- Coq9 (coenzyme Q9): Coq9<tm1.1Lcl>/Coq9<tm1.1Lcl> PMID:23255162
- Rassf1 (Ras association (RalGDS/AF-6) domain family member 1): Rassf1<tm1.2Brd>/Rassf1<tm1.2Brd> PMID:20890045
- Slc6a4 (solute carrier family 6 (neurotransmitter transporter, serotonin), member 4): Slc6a4<tm1Kpl>/Slc6a4<tm1Kpl> PMID:16380550; Slc6a4<tm1(cre)Xz>/Slc6a4<tm1(cre)Xz> PMID:19646988
- Hmox1 (heme oxygenase 1): Hmox1<tm1Mlee>/Hmox1<tm1Mlee> PMID:10207174
- Pdlim3 (PDZ and LIM domain 3): Pdlim3<tm1Krc>/Pdlim3<tm1Krc> PMID:11329061
- Asxl3 (ASXL transcriptional regulator 3): Asxl3<tm1.1(ASXL3*P723R)Clia>/Asxl3<tm2.1(ASXL3*P1817A)Clia> PMID:32696347
- Cacna1h (calcium channel, voltage-dependent, T type, alpha 1H subunit): Cacna1h<tm1Kcam>/Cacna1h<tm1Kcam> PMID:14631046
- Tbc1d25 (TBC1 domain family, member 25): Tbc1d25<Gt(IST10205D5)Tigm>/Y PMID:32210723
- Rrm2b (ribonucleotide reductase M2 B (TP53 inducible)): Rrm2b<tm1Ynak>/Rrm2b<tm1Ynak> PMID:12858174
- Myzap (myocardial zonula adherens protein): Myzap<tm1Norf>/Myzap<tm1Norf> PMID:26719331
- Acadm (acyl-Coenzyme A dehydrogenase, medium chain): Acadm<tm1Uab>/Acadm<tm1Uab> PMID:16121256
- Vdr (vitamin D (1,25-dihydroxyvitamin D3) receptor): Vdr<tm1Mbd>/Vdr<tm1Mbd> PMID:17275288
- Ace2 (angiotensin converting enzyme 2): Ace2<tm1Hira>/Y PMID:16505206
- Thbs4 (thrombospondin 4): Thbs4<tm1Dgen>/Thbs4<tm1Dgen> PMID:22362893
- Fhl2 (four and a half LIM domains 2): Fhl2<tm1Chen>/Fhl2<+> PMID:23271052
- Abcg5 (ATP binding cassette subfamily G member 5): Abcg5<trac>/Abcg5<trac> PMID:19846887
- Hey2 (hairy/enhancer-of-split related with YRPW motif 2): Hey2<tm1Gess>/Hey2<tm1Gess> PMID:12372253; Hey2<tm1Kkb>/Hey2<tm1Kkb> PMID:23288164
- Lmna (lamin A): Lmna<tm1Gbon>/Lmna<tm1Gbon> PMID:15548545; Lmna<tm5Lgf>/Lmna<tm5Lgf> PMID:20421363; Lmna<tm2.1Gbon>/Lmna<+> PMID:23575224
- Sos1 (SOS Ras/Rac guanine nucleotide exchange factor 1): Sos1<tm1.2Rak>/Sos1<tm1.2Rak> PMID:21041952; Sos1<tm1.2Rak>/Sos1<+> PMID:21041952
- Rere (arginine glutamic acid dipeptide (RE) repeats): Rere<eyes3>/Rere<om> PMID:23451234
- Mybpc3 (myosin binding protein C, cardiac): Mybpc3<tm1Jse>/Mybpc3<tm1Jse> PMID:10545522; Mybpc3<tm1.1Jse>/Mybpc3<tm1.1Jse> PMID:10545522
- Rbm20 (RNA binding motif protein 20): Rbm20<tm1Hgra>/Rbm20<tm1Hgra> PMID:24599837; Rbm20<em1Hide>/Rbm20<em1Hide> PMID:33110103
- Mapk8 (mitogen-activated protein kinase 8): Mapk8<tm1Flv>/Mapk8<tm1Flv> PMID:16579967
- Dtna (dystrobrevin alpha): Dtna<tm1Jrs>/Dtna<tm1Jrs> PMID:10559919

Further genes annotated to more specific terms (36):
Tnni3 Ighmbp2 Nox4 Ppp3r1 Lama4 Ttn Plat Mypn Uvrag Slc4a1 Mylk3 Chchd10 Ctsl Plau Tlr2 Tnnt2 Nono Npr1 Akap13 Opa3 Nek6 Myh10 Tnnc1 Npy1r Zmpste24
Cmya5 Dnm1l Slc2a4 Atp13a3 Xlch Wrn Gas2l3 Bcl6 mt-Co1 Asxl2 Slc8a1
